microRNA family (representative): cel-let-7
Species: Caenorhabditis elegans
Database: TargetScan Worm 6.2
Method: predicted from conserved seed matches in 3' UTRs; 8mer sites are usually the strongest, then 7mer-m8 and 7mer-A1

Predicted targets with a conserved site (117):
ZK154.1 ztf-7 rsbp-1 mab-31 ZK757.1 mdt-26 dpy-2 wrk-1 K10C3.4 ephx-1 ZC190.4 nhr-25 nep-26 ctbp-1 daf-9 inx-10 egl-10 cog-1 ceh-14 meic-1 col-91 zig-1 nhr-138 flcn-1 K04B12.2
spl-2 nhr-84 alg-1 nhr-41 F18C5.10 mct-6 K01A2.10 jmjd-1.2 tsp-9 his-24 twk-44 C50B6.3 ccr-4 kin-20 helicase inx-6 C35A11.2 col-167 unc-71 C34D10.1 K02E10.4 zfp-1 skn-1 nssp-66 T20G5.9
hmg-5 tag-97 fos-1 nhr-19 daf-12 nhr-43 pitr-1 cids-2 nduf-7 T14B1.1 hil-7 sel-7 lin-28 nlp-16 Y47G6A.32 C46F11.6 ttr-31 hbl-1 tbc-10 ntl-3 crn-6 nhr-4 ceh-18 dct-1 F32B5.6
syd-9 F41B4.3 T04D3.5 T25D10.4 nhr-17 daf-16 cri-1 fkh-7 W02C12.1 vit-6 pan-1 daf-5 nhr-154 aakg-5 ari-2 dmd-10 mdt-15 ocrl-1 ZC168.2 C18H7.1 uba-1 crh-2 rbm-26 lmp-1 T04A8.7
nhr-3 Y73E7A.8 mdf-2 fln-2 unc-129 F57G12.1 rnt-1 scpl-3 sas-4 lin-41 psa-3 ent-2 mak-1 ets-9 lin-14 F35G2.1 evl-14
